# pigmentation disease

Organism: Homo sapiens
Source: Rat Genome Database disease ontology annotations
Further genes annotated only to more specific terms: 348
Evidence codes: EXP inferred from experiment; ISO sequence orthology

A skin disease that is characterized by discoloration of the skin.

Genes annotated directly (6):
- ASIP (agouti signaling protein): ISO from CTD PMID:32937126
- COLEC11 (collectin subfamily member 11): EXP from CTD PMID:21258343
- KRT14 (keratin 14): EXP from CTD PMID:16960809
- MASP1 (MBL associated serine protease 1): EXP from CTD PMID:21258343
- MITF (melanocyte inducing transcription factor): EXP from CTD PMID:9158138
- MPV17 (mitochondrial inner membrane protein MPV17): EXP from CTD PMID:18818194

Identifier: DOID:10123
Synonyms: Ito Syndrome; Pigmentation Disorder; Pigmentation Disorders; Schamberg's disease; Schamberg disease; Schambergs disease
Parent terms: is a skin disease; is a Pathologic Processes
Child terms with annotated genes: xeroderma pigmentosum (13); yellow nail syndrome (1); ADULT syndrome (1); dyschromatosis symmetrica hereditaria (1); dyschromatosis universalis hereditaria (2); Griscelli syndrome (3); inflammatory poikiloderma with hair abnormalities and acral keratoses (1); X-linked reticulate pigmentary disorder (1); terminal osseous dysplasia (1); Bloch-Sulzberger syndrome (2); urticaria pigmentosa (1); Partington syndrome (1); neonatal jaundice (6); acanthosis nigricans (28); Skin/Hair/Eye Pigmentation, Variation In, 10 (1); Skin/Hair/Eye Pigmentation, Variation In, 3 (1); Skin/Hair/Eye Pigmentation, Variation In, 1 (3); Symmetric Acroleukopathy (1); Skin/Hair/Eye Pigmentation, Variation In, 4 (1); Cafe-au-Lait Spots (150); Skin/Hair/Eye Pigmentation, Variation In, 11 (1); SKIN/HAIR/EYE PIGMENTATION, VARIATION IN, 2 (1); Hyperpigmentation (47); Skin/Hair/Eye Pigmentation, Variation In, 6 (1); Waardenburg Syndrome Type 4 (3); Hypopigmentation (136); Basaran Yilmaz Syndrome (1); Skin/Hair/Eye Pigmentation, Variation In, 5 (1); Skin/Hair/Eye Pigmentation, Variation In, 8 (1); Skin/Hair/Eye Pigmentation, Variation In, 7 (1); Heterochromia Iridis (12); Hereditary Congenital Hypopigmented and Hyperpigmented Macules (1); Cancer, Alopecia, Pigment Dyscrasia, Onychodystrophy, and Keratoderma (1)
